Organism: Dictyostelium discoideum
Source: Gene Ontology annotations
Aspect: cellular component
Evidence codes: IBA biological aspect of ancestor; IEA electronic annotation; ISS sequence or structural similarity

Genes annotated directly (2):
- sec61a (SecY family protein): part of, IBA
- sec61b: part of, IEA; ISS; IBA

GO term: Sec61 translocon complex
A translocon complex that contains a core heterotrimer of conserved alpha, beta and gamma subunits, and may contain additional proteins (translocon-associated proteins or TRAPs); in budding yeast the core proteins are Sec61p, Sbh1p, and Sss1p. The Sec61 translocon complex functions in cotranslational and posttranslational translocation events.
Identifier: GO:0005784
Parent terms: is a translocon complex
